HPO Gene-Disease Associations
Organism: Homo sapiens
Source: Harmonizome
Phenotype-causing gene mutations of human phenotypes from disease knowledgebases

short distal phalanx of toe: TRPV4
  Short distance from the end of the toe to the most distal interphalangeal crease or distal interphalangeal joint flexion point, i.e., abnormally short distal phalanx of toe. (Human Phenotype Ontology, HP_0001857)
synostosis involving the 4th metacarpal: FGF16, HOXD13, SMOC1
cystic lesions of the pinnae: SLC26A2
prolonged brainstem auditory evoked potentials: SH3TC2
symmetrical, oval parietal bone defects: ALX4, MSX2
abnormality of glutamine metabolism: ASL, ASS1, OTC
  An abnormality of a glutamine metabolic process. (Human Phenotype Ontology, HP_0010903)
pulmonary artery dilatation: EFEMP2, FBN1
  An abnormal widening of the diameter of the pulmonary artery. (Human Phenotype Ontology, HP_0004927)
acute hepatitis: SLC25A15
polyostotic fibrous dysplasia: GNAS
  An autosomal dominant disease that involves skin pigmentation, bone and hormonal problems along with premature puberty. It is caused by mutations in the GNAS1 gene. (Human Disease Ontology, DOID_1858)
anterior beaking of lumbar vertebrae: FUCA1, GLB1, GUSB
  Anterior tongue-like protrusions of the vertebral bodies of the lumbar spine. (Human Phenotype Ontology, HP_0008430)
aplasia/hypoplasia of the distal phalanx of the thumb: PTCH1, PTCH2, SUFU
abnormality of the epiphysis of the middle phalanx of the 3rd finger: GDF5
stahl ear: SALL1, SLC16A2
  The presence of a supernumerary, i.e. third, crus of the helix (FMA:61024) in the helix, arising at or above the normal bifurcation of the antihelix. (Human Phenotype Ontology, HP_0100015)
periosteal thickening of long tubular bones: COL1A1
  Thickening of the periosteum of long bone. (Human Phenotype Ontology, HP_0006465)
chronic rhinitis due to narrow nasal airway: TNFSF11
lipomas of the central neryous system: ALX3
abnormal hypothalamus morphology: GLI3, LEPR, OFD1, SOX2
  Any structural anomaly of the hypothalamus. (Human Phenotype Ontology, HP_0012286)
abnormality of circulating glucocorticoid level: GNAS, MC2R, MRAP, PDE11A, PRKAR1A, TBX19
  An abnormality of the concentration of a glucocorticoid in the blood. (Human Phenotype Ontology, HP_0012111)
fused sternal ossification centers: CD96
triangular epiphysis of the middle phalanx of the 2nd finger: GDF5
absent achilles reflex: ATXN3, MYOT, SACS
  Absence of the Achilles reflex (also known as the ankle jerk reflex), which can normally be elicited by tapping the tendon is tapped while the foot is dorsiflexed. (Human Phenotype Ontology, HP_0003438)
osteopathia striata: PORCN
  A lamellar pattern visible on radiographs and mainly localized at the metaphyses of the long tubular bones. Pathologic-anatomical studies revealed that these benign signs on x-rays are the result of a juvenile metaphyseal bone necrosis. Calcifications in the necrotic marrow lead to this lamellar or lattice-like appearance. (Human Phenotype Ontology, HP_0010740)
hamartomatous stomach polyps: PTCH1, PTCH2, SUFU
  Polyp-like protrusions which are histologically hamartomas located in the stomach. (Human Phenotype Ontology, HP_0004795)
fava bean-induced hemolytic anemia: G6PD
  A kind of hemolytic anemia that is induced by the ingestion of fava beans. (Human Phenotype Ontology, HP_0004814)
polycystic liver disease: PRKCSH, SEC63
underdeveloped antitragus: KCTD1
  Reduction in the anterosuperior prominence of the area between the bottom of the incisura and the inner margin of the antihelix. (Human Phenotype Ontology, HP_0011251)
severe photosensitivity: DHCR7
  A severe degree of photosensitivity of the skin. (Human Phenotype Ontology, HP_0007537)
testicular microlithiasis: SLC34A2
  The deposition of calcium phosphate microliths within the seminiferous tubules. (Human Phenotype Ontology, HP_0012215)
decreased circulating cortisol level: MC2R, MRAP, TBX19
  Abnormally reduced concentration of cortisol in the blood. (Human Phenotype Ontology, HP_0008163)
nodular changes affecting the eyelids: APOB, CYP27A1, EPHX2, LDLR, LPL, TTPA
  Nodular changes affecting the eyelids may have many different causes such as cystic lesions (chalaziae, hordeolae), lipogranulomas, melanomas, infectious diseases (Molluscum contagiosum) and many more. (Human Phenotype Ontology, HP_0010732)
